Chorioretinitis
Homo sapiens, Enrichr library Rare Diseases GeneRIF Gene Lists

Set type: genes associated with a disease
Resource: https://www.ncbi.nlm.nih.gov/gene/about-generif

Genes (28):
- ABCA4 (ATP binding cassette subfamily A member 4)
- AKT1 (AKT serine/threonine kinase 1)
- CFH (complement factor H)
- CNGB3 (cyclic nucleotide gated channel subunit beta 3)
- CXCL8 (C-X-C motif chemokine ligand 8)
- ENO2 (enolase 2)
- ERAP1 (endoplasmic reticulum aminopeptidase 1)
- ERAP2 (endoplasmic reticulum aminopeptidase 2)
- HLA-A (major histocompatibility complex, class I, A)
- HLA-B (major histocompatibility complex, class I, B)
- HLA-C (major histocompatibility complex, class I, C)
- IFNG (interferon gamma)
- IL10 (interleukin 10)
- IL17A (interleukin 17A)
- IL1A (interleukin 1 alpha)
- IL1B (interleukin 1 beta)
- IL6 (interleukin 6)
- KIR2DL1 (killer cell immunoglobulin like receptor, two Ig domains and long cytoplasmic tail 1)
- KIR2DS1 (killer cell immunoglobulin like receptor, two Ig domains and short cytoplasmic tail 1)
- KIR2DS2 (killer cell immunoglobulin like receptor, two Ig domains and short cytoplasmic tail 2)
- KIR2DS3 (killer cell immunoglobulin like receptor, two Ig domains and short cytoplasmic tail 3)
- KIR2DS4 (killer cell immunoglobulin like receptor, two Ig domains and short cytoplasmic tail 4 (gene/pseudogene))
- KIR3DL1 (killer cell immunoglobulin like receptor, three Ig domains and long cytoplasmic tail 1)
- KIR3DS1 (killer cell immunoglobulin like receptor, three Ig domains and short cytoplasmic tail 1)
- NMNAT1 (nicotinamide nucleotide adenylyltransferase 1)
- NOX4 (NADPH oxidase 4)
- P2RX7 (purinergic receptor P2X 7)
- TNF (tumor necrosis factor)
